# irak3

Organism: Homo sapiens
Source: Harmonizome dataset GeneRIF Biological Term Annotations
Set type: biological term
Association: gene-biological term associations from literature-supported statements describing functions of genes
Measurement: association by literature curation

interleukin-1 receptor-associated kinase 3. This gene encodes a member of the interleukin-1 receptor-associated kinase protein family. Members of this family are essential components of the Toll/IL-R immune signal transduction pathways. This protein is primarily expressed in monocytes and macrophages and functions as a negative regulator of Toll-like receptor signaling. Mutations in this gene are associated with a susceptibility to asthma. Alternate splicing results in multiple transcript variants. [provided by RefSeq, May 2010] (NCBI Entrez Gene Database, 11213)

Genes (10):
ITGB2, SELP, ORMDL3, ALOX5, NFKB1, STAT1, NCF2, SOD1, IRAK3, IRAK1
